# Lymphoma_Tracey03_27genes

Organism: Homo sapiens
Source: GeneSigDB
Tissue: Lymphoma
Study organism: Human
Platform: Custom cDNA Array
Source paper: PMID 12689942, Table11

Table 1. A total of 27 genes significant in separating MF from ID cases

Genes (17):
ACTN1, BARX2, BCL7A, BIRC3, CD5, CDC16, DEDD, FJX1, HCK, ITGAX, LCP2, LYN, RASSF2, SELP, STAT4, TRAF1, UBE2L3
